microRNA set: heparin biosynthetic process (GO:0030210)
Species: Homo sapiens
Database: miEAA, GO Annotations indirect mature

microRNAs (117):
hsa-let-7c-5p, hsa-let-7e-5p, hsa-miR-520f-3p, hsa-miR-153-5p, hsa-miR-10a-5p, hsa-miR-495-5p, hsa-miR-10b-5p, hsa-let-7d-5p, hsa-let-7f-5p, hsa-miR-196a-5p, hsa-miR-1908-5p, hsa-miR-302c-3p, hsa-miR-4282, hsa-miR-6848-5p, hsa-miR-765, hsa-miR-7109-5p, hsa-miR-3196, hsa-miR-4473, hsa-miR-3121-5p, hsa-let-7g-5p, hsa-miR-1306-5p, hsa-miR-3927-3p, hsa-miR-670-3p, hsa-let-7a-5p, hsa-miR-6792-3p,
hsa-miR-4665-5p, hsa-miR-6871-3p, hsa-miR-124-3p, hsa-miR-6856-3p, hsa-miR-6884-5p, hsa-miR-484, hsa-miR-519c-3p, hsa-miR-335-5p, hsa-miR-106b-5p, hsa-miR-98-5p, hsa-miR-4749-5p, hsa-miR-512-3p, hsa-miR-1275, hsa-miR-142-3p, hsa-miR-222-3p, hsa-miR-3177-5p, hsa-miR-5189-3p, hsa-miR-4259, hsa-miR-4302, hsa-miR-663a, hsa-miR-4697-5p, hsa-miR-1250-3p, hsa-miR-3929, hsa-miR-187-5p, hsa-miR-143-5p,
hsa-miR-665, hsa-miR-6751-5p, hsa-miR-4263, hsa-miR-199a-5p, hsa-miR-92b-3p, hsa-miR-4500, hsa-miR-1825, hsa-miR-576-5p, hsa-miR-6846-5p, hsa-miR-548v, hsa-miR-3616-5p, hsa-miR-485-5p, hsa-miR-192-3p, hsa-miR-519b-3p, hsa-miR-4478, hsa-miR-181d-5p, hsa-miR-382-5p, hsa-miR-4799-5p, hsa-miR-6507-3p, hsa-miR-218-5p, hsa-miR-4458, hsa-miR-3925-3p, hsa-miR-181b-5p, hsa-let-7b-5p, hsa-miR-1237-5p,
hsa-miR-16-5p, hsa-miR-126-5p, hsa-miR-3935, hsa-miR-6816-5p, hsa-let-7i-5p, hsa-miR-627-3p, hsa-miR-32-5p, hsa-miR-30c-5p, hsa-miR-5089-3p, hsa-miR-4488, hsa-miR-636, hsa-miR-181a-5p, hsa-miR-4795-5p, hsa-miR-519a-3p, hsa-miR-92a-3p, hsa-miR-4786-3p, hsa-miR-616-3p, hsa-miR-3180-3p, hsa-miR-6749-3p, hsa-miR-3180, hsa-miR-577, hsa-miR-562, hsa-miR-3663-3p, hsa-miR-3620-3p, hsa-miR-30d-5p,
hsa-miR-199b-5p, hsa-miR-4691-5p, hsa-miR-6831-5p, hsa-miR-30e-5p, hsa-miR-4255, hsa-miR-212-3p, hsa-miR-181c-5p, hsa-miR-132-3p, hsa-miR-124-5p, hsa-miR-6803-5p, hsa-miR-6787-5p, hsa-miR-30b-5p, hsa-miR-221-3p, hsa-miR-30a-5p, hsa-miR-573, hsa-miR-4706, hsa-miR-1238-3p
